Organism: Homo sapiens
Source: Harmonizome dataset HMDB Metabolites of Enzymes
Set type: metabolite
Association: protein-metabolite associations by manual literature curation
Measurement: association by literature curation

Genes (34):
CPT2, APOA1, MGLL, LIPF, PLB1, CES1, DGAT2, CETP, CD36, LIPC, DGAT1, MOGAT1, PNLIPRP2, LPL, SLC27A1, P4HB, CPT1A, PNPLA4, APOE, PNPLA3, APOA4, MOGAT2, MOGAT3, APOC3, LIPA,
LIPG, APOB, CPT1B, PNLIP, APOA5, PNLIPRP1, LIPE, CEL, MTTP

Set: TG(18:1(11Z)/20:4(5Z,8Z,11Z,14Z)/18:3(6Z,9Z,12Z))
Link: http://www.hmdb.ca/metabolites/HMDB49478
